Organism: Xenopus tropicalis
Source: Alliance of Genome Resources disease annotations
Evidence codes: IEA electronic annotation

Associated genes (1):
- fbxo22 (F-box protein 22): implicated via orthology, IEA based on FBXO22 (Hsa)

Disease: Tayoun-Maawali syndrome
A syndrome characterized by growth restriction, neurodevelopmental delay, and craniofacial abnormalities that has material basis in homozygous mutation in the FBXO22 gene on chromosome 15q24.
Identifier: DOID:0070826
Synonyms: TYMAS
Parent terms: is a autosomal recessive disease; is a syndrome; is a Neurodevelopmental Disorders; is a Growth Disorders; is a Craniofacial Abnormalities
